HOXC9 (homeobox C9)
Homo sapiens, TransmiR v3, ChIP-seq

Level 1: binding at a predicted promoter (20):
- hsa-mir-624
- hsa-mir-3117
- hsa-mir-606
- hsa-mir-99a
- hsa-mir-8084
- hsa-mir-3688-2
- hsa-mir-27b
- hsa-mir-125b-2
- hsa-mir-2278
- hsa-mir-6863
- hsa-mir-629
- hsa-mir-4485
- hsa-mir-4263
- hsa-let-7c
- hsa-mir-28
- hsa-mir-548s
- hsa-mir-23b
- hsa-mir-24-1
- hsa-mir-6081
- hsa-mir-8054

Level 2: binding at a promoter supported by high-throughput data (9):
- hsa-mir-181a-2
- hsa-mir-181b-2
- hsa-mir-199a-2
- hsa-mir-214
- hsa-mir-3654
- hsa-mir-4691
- hsa-mir-5187
- hsa-mir-615
- hsa-mir-7113
